# interleukin-18-mediated signaling pathway

Organism: Gallus gallus
Source: Gene Ontology annotations
Aspect: biological process
Evidence codes: IBA biological aspect of ancestor; IEA electronic annotation; ISS sequence or structural similarity

The series of molecular signals initiated by interleukin-18 binding to its receptor on the surface of a target cell, and ending with the regulation of a downstream cellular process, e.g. transcription.

Genes annotated directly (4):
- IL18R1 (interleukin 18 receptor 1): involved in, IBA; IEA
- PIK3R1 (phosphoinositide-3-kinase regulatory subunit 1): involved in, IEA
- IL18RAP (interleukin 18 receptor accessory protein): involved in, IBA; IEA
- IL18 (interleukin 18): involved in, ISS

Identifier: GO:0035655
Synonyms: interleukin-18-mediated signalling pathway
Parent terms: is a cytokine-mediated signaling pathway; part of cellular response to interleukin-18
